Organism: Homo sapiens
Source: DSigDB
Evidence: ChEMBL activity

Targets (2):
- SMN1; SMN2: Potency 3981.1 nM
- TP53 (tumor protein p53): Potency 12589.3 nM; Potency 10000.0 nM

Compound: anisindione
